Organism: Homo sapiens
Source: Enrichr library Enrichr Users Contributed Lists 2020
Set type: gene lists contributed by users
Resource: https://maayanlab.cloud/Enrichr

Genes (975):
COMMD3-BMI1, RPS26, COXFA4, ATP5F1C, XRN1, PDCD11, RPL29, ABT1, PCNT, SNRPD1, PNN, CDKN2A, SART1, N4BP2, TMA16, CCAR1, RPLP0P6, PPAN-P2RY11, REEP3, KIF1B, RBBP6, KLHDC10, RBM15, AHCTF1, MACO1,
MEPCE, UTP14C, PABPC4, SDAD1, YY1, MCM3, CEP131, CAMSAP2, RPA2, ZC3H18, SEC61B, RPL19, YTHDC1, MPG, NOM1, WDR12, RPS26P11, TOR4A, RBM6, GTPBP6, AFG3L2, BBX, DIDO1, CCDC59, NUMA1,
YTHDC2, DHX57, MARK3, INCENP, INF2, CAPZB, SNRPD3, EIF4A3, PABPC3, CASC3, SRFBP1, RPL36, RPL27A, LARP7, CMSS1, GNL3, SEC16A, IGF2BP1, PRPF38A, NUCLEOLIN, KIF23, BUD31, DST, HNRNPDL, SNRPA,
STRAP, CHERP, NEB, CPSF7, STAU1, RPL34, PTCD3, MRPS24, WDR11, RPL21, HSPA9, ZBTB11, PRPF19, IGHMBP2, FLII, CCDC22, KIFC3, NSD2, UPF1, RRBP1, CUL1, CAPN1, BRIX1, ABCF2-H2BK1, IMP3,
AHNAK2, PRDX1, CHTOP, RAI14, U2AF2, DDX10, REPIN1, MRPS9, TBL2, PLOD1, PGAM5, MRPL19, FMR1, VIRMA, NCAPH, NOP14, SPTY2D1, RCC2, DDX28, MSI2, PDE3A, MRPS12, TFAM, NPM1, RPL37,
ANXA2P2, CCDC93, BRD9, YWHAG, MRPL30, RBM17, RING1, ABCE1, DDX21, EIF3E, RFC4, MRM3, RPL7, PRPF8, DYNC1H1, ACTB, PRRC2C, AP3D1, BMI1, GEMIN5, SRP14, POM121C, RFC1, PRPF3, SNRPD2,
PIMREG, ZFP37, ZNF451, TARDBP, HNRNPUL2, NAT10, UTP14A, MYO1E, DDX55, MKRN1, ATAD3A, LARP4, ZFR, THOC1, RPL23A, HNRNPL, WDR6, CSDE1, EPB41L5, NOL9, RCC1L, FXR1, RPL32, STRBP, RPL18,
DDX24, SLC25A10, UBAP2L, POLR1A, KSR1, KPNA2, DLGAP5, GTF2H1, G3BP2, SF1, MAP7D1, RPL31, SRP68, GTF2B, PAK1IP1, MAGED2, RPS19, KIF20A, RBM26, SURF6, GAR1, AQR, RCL1, COPA, ZCCHC17,
TIMM50, MRPS7, DDX1, COL1A1, STT3B, PABPC1, THAP11, MARK2, KIF1C, MRPS34, DNAJC7, TAF15, TRUB2, KIF14, RPS14, RPS16, GRAMD1B, AKAP17BP, MRPS5, TRA2A, ARF4, ASH2L, FBL, DDX52, NUDT21,
HNRNPH2, TCP1, NHP2, MCM5, ELAVL1, NSUN2, WDR74, SART3, MRPL20, MRPS35, NOLC1, SNRPB, POP1, PHGDH, PLEKHA5, DNAJB6, CLTC, RPL37A, KAT7, PEX16, UPF2, RFC3, NUDC, DDX6, NUDT16L1,
HNRNPR, SLC25A3, DNTTIP1, AP2S1, RPL22, OTUD4, LUC7L3, CENPE, RPL13A, MRPL58, MRPL21, ECT2, SLC25A5, AKAP9, LRRFIP1, WBP11, MRPS31, TRIP13, MRPL32, PRKAA1, MAZ, EIF3D, NOP56, ISG20L2, AP2A1,
LRRC59, SAP18, CDK5RAP1, CDC20, ATP5PO, GEMIN4, HNRNPA0, RPS6KA4, CSTF3, MRPL11, NTPCR, SIRT7, HADHB, MRPS2, EIF2AK2, RPL36A, RPL9, LGALS3BP, EIF3H, CRNKL1, RPL12, U2SURP, TRIP6, LIG3, NONO,
APOA1, TBL3, B3GALT6, LYAR, NGDN, MRPL27, RPRD2, DDX54, SRSF8, ASCC3, ACOT9, EXOSC9, HNRNPU, LAS1L, EIF2B4, SRSF10, CDC5L, YLPM1, POLDIP3, KPNB1, EIF4B, RPL7A, ZNF787, DDX27, MCM6,
WDR5, GTF3C2, NOP16, SERPINH1, WDR36, TSLIG3A, PPP1R10, YWHAZ, RPL37AP8, EDC3, HNRNPUL1, ANKRD17, FIZ1, SNRNP200, ATAD3B, LSG1, ITCH, TARBP2, EIF2S1, UTP3, PRR11, CEP170, KIF18A, MKRN4P, MRM1,
AIFM1, LSM12, HSPA1B, YTHDF2, RBM28, CENPV, MICU1, VTN, IGF2BP3, FXR2, CAMSAP1, PURA, HDAC2, YBX3, RPL10A, PRC1, ZC3H7B, TMPO, MECOM, POLRMT, ZNHIT6, KLF16, AP2B1, BYSL, PUSL1,
SRSF9, YTHDF3, EBNA1BP2, YBX1, LONP1, UHRF1, TRIM26, APOB, MID1, HNRNPF, PRPSAP1, IFRD2, MRPL10, NEURL4, ILF2, NOL6, PRPF6, HACD3, UTP18, SNRPA1, SACK1D, NOSIP, TTC3, ELOC, LBR,
PPIG, AURKA, PAXBP1, PHF6, TBK1, RRP7A, RAD50, TOP3B, WDR82, CKAP4, PCBP1, MTCL1, RPLP0, TBKBP1, MRTO4, POLR1C, HNRNPAB, POLR1E, MRPS14, PEG10, TECR, MTHFD2, RSL24D1, KRR1, MTA2,
FRG1, TFPI2, SPOUT1, LARP1, TCOF1, SLTM, EIF2S3B, EIF3CL, DAZAP1, PRKRA, TRIP4, DNAJC9, EIF1AY, NOP10, PLRG1, RPSA2, CCDC86, MARK1, CFAP20, NUFIP1, TOP2B, MELK, CHD3, MTPAP, EIF4E,
RUVBL1, SNRPC, ARHGAP21, ASS1, CWC25, ZNF598, RPL13, DDX31, SRPK2, COL5A1, EWSR1, ZBTB1, THYN1, MTA3, PPHLN1, PARP2, SSR4, DNAJB11, CMAS, LSM14A, PTBP1, EIF2S2, RBM27, SMARCA5, PSMD3,
OSBPL3, WDR75, ZFC3H1, RPS4X, SRP9, MRPS28, CKAP2, VEZF1, CHD1, CDK5RAP2, STRN3, PRKACA, TRMT2A, PRPF31, POM121B, RBMX, TFB1M, PRSS23, WDR83, ABCF2, MRPS11, DNAJA3, PKP2, MAP4, MBNL1,
CLK1, QPCTL, TDRD3, PRKDC, HNRNPM, ZNF346, TIMM44, DROSHA, MAP7D3, TWNK, WWP1, PRPF38B, FTSJ1, AKAP17A, DCTN2, MOCOS, PRDX2, RPS15A, CTPS1, TRIM3, RBMS2, SRBD1, SCAF11, RICTOR, ARHGEF2,
RPL8, SERBP1, SFPQ, RPL28, NOL12, SMN2, RPL4, BOP1, ERI1, TOP2A, SENP3, TPTEP2-CSNK1E, EIF3G, LACTB, HNRNPH1, DHX36, MRPS16, RBM33, SUGP2, RTCB, CCDC47, ZC3H11B, PUM1, LTV1, MRPL22,
DDX56, ACIN1, ADAR, IGF2BP2, DDX20, RBM14-RBM4, RPS18, PRRC2B, DHX15, SF3B6, PPP2R2A, GTF2H3, USP10, AKAP13, SON, ESCO2, RRP1B, BARX1, SPATS2L, MORF4L1, JPH1, PPIL2, THRAP3, CBX4, PDS5B,
BTF3, HSPB1, PWP1, MCTP2, ERAL1, RBFA, COL16A1, LRRC47, KHDRBS1, DHX9, DKC1, NFIC, TNRC6A, CSRP2, CSNK1E, GPATCH4, SLBP, MRPS23, RPS24, STT3A, FASN, KIFC1, RPF1, UPF3A, DNAJA1,
STAU2, DDB1, EZR, CHMP1B, UPF3B, IK, TMEM33, WWP2, SAFB2, ZC3H7A, BRCA1, PLG, KIF11, MRPS21, FARSA, DCAF13, HDAC1, MATR3, SMARCA4, HNRNPA3, NVL, RRP7BP, RBM4, SLC25A24, ELOA,
TOE1, RACK1, GNL2, NCOA5, ZNF326, TUBG2, PXDN, ZGPAT, GTF3C1, DGCR8, DHX16, MRPS18C, SF3B3, TFG, RBM14, MCM7, PSMA4, CAVIN1, FAF2, ZMAT2, XRCC1, TEX10, RPS6, ATXN2, MRPL16,
MBOAT7, PAWR, AP2M1, LANCL1, RRP12, RPS5, MRPS26, SUCLG1, SMC2, DDX50, NXF1, ATP2A2, RPSA, NAV2, ASPH, CNP, ODF2, RPS2, PNPLA6, DDX23, ATP5F1A, PLK1, MIB1, HCFC1, KRI1,
GOLGA2, TRMT1L, PINX1, RC3H1, BMS1, TRMT10C, TRAF4, CLASP1, PHB2, GTF3C3, EXOSC10, POGZ, RPS3A, USP7, MRPS18A, FUS, RIOK1, ABCD3, KLHL12, RAB11FIP5, MRPS22, TUFM, MACF1, DHX35, ASPM,
SMN1, SLC25A13, RPS19BP1, ZNF706, C3, MYO9B, NOP58, DDX3X, PPAN, SMG6, CDC40, TRIM56, CPSF4, RCN1, HNRNPH3, EFTUD2, NUFIP2, TASOR, NUSAP1, GPATCH8, EIF3C, RPL38, FAM91A1, MKRN2, TMCO1,
MTDH, TFIP11, DDX18, COMMD4, KRT7, BAZ1A, COPE, NOC4L, DNTTIP2, PPIL4, ZC3H13, RPL23, SLC16A1, UTP15, DHX30, XPO1, ZNF668, RAE1, ERCC3, ZC3H4, ABCF1, CLK3, TCAF1, MORF4L2, NHS,
RPS9, LSM14B, SF3B1, XAB2, CEP55, IMP4, UQCRC2, PSPC1, HP1BP3, CPSF6, ZC3H8, BLMH, UTP11, RBM47, DDX5, RBM15B, ATAD3C, AFG2B, RAB14, SRRT, KEAP1, PNO1, ZNF691, CCNT1, HEXIM1,
ATXN2L, MPHOSPH10, RBFOX1, ZC2HC1A, IFRD1, SPTBN5, PRKCI, RPL35A, RDX, MYCBP2, ASCC1, CCDC9, ARMCX3, ALKBH5, FARS2, ANKRD28, DPM1, PKP3, ALYREF, RNPS1, POLR2A, RPN2, RSRC1, GRAMD2B, MRPL4,
SMC5, PCBP2, MRPS15, POM121, TRIM28, MSN, MKI67, RPUSD3, MRPL47, METTL13, EIF5B, NUP153, HELLS, LUZP1, FAM120A, MOV10, NHSL3, PARP12, CDC27, GTPBP4, RIOK2, RECQL4, PES1, HMMR, RPS10,
XRN2, DAPK3, DNMT1, NCBP1, FBXO11, SMC4, MRPL41, NCAPD3, MYBBP1A, SSB, CEP78, RPL30, RPL3, EIF2S3, POLR1B, HNRNPA2B1, FIP1L1, RPS13, MRPL14, DNAJC21, REEP4, RPS11, UTP4, RCN2, WDR33,
MNDA, SUZ12, RPL27, ANXA2, RPN1, RPP40, RPP30, CPSF1, ZNF638, EIF6, MYH9, ZNF629, SLC16A3, PARP1, SEC13, TIAL1, LARP4B, NOB1, RPS23, MTCH1, SLU7, RNMT, CHD4, SSBP1, ZNF512B,
ABCB6, TRIP12, ESF1, DAP3, SMC1A, RPS20, U2AF1, HLTF, PSMD4, WDR3, CAPRIN1, GRSF1, RPS15, SLIRP, SPATS2, AGO2, ZC3H11A, ZNF281, DHX37, DNAJA2, C1R, PHC2, SLC25A1, RALY, EPB41L4B,
BUB3, PITX1, MRPL15, NIFK, MRPL38, RPL6, RACGAP1, CDK12, HERC2, NFX1, GNL3L, NOL7, ZC3HAV1, CFH, PCNA, PHLDB2, YTHDF1, CTNNA1, NTHL1, ZNF622, PYHIN1, STK10, RBMS1, TCF25, MRPS6,
IGHM, MTREX, POLR2B, EIF1AX, CPT1A, RRS1, HBS1L, ASCC2, PRKAR2A, ATXN10, SNW1, NKTR, GTF3C4, AP3M1, MAT2A, RPS8, DCTN1, ZCCHC3, MRPS27, CPS1, RBM22, MBD4, DDX17, RPS3, SRPK1,
THOC2, LMNA, PABPN1, RPS7, RPL15, AFG2A, TNKS, NAP1L1, PTDSS1, AURKB, ZNF593, SF3B2, RSL1D1, PRPF4, SAFB, REXO4, RPS27, MRPL9, SEC61A1, LRPPRC, PFKP, SMOC1, RBM12B, TAF12, PFKM

Gene set: SAFB1
